positive regulation of lipid catabolic process
Canis lupus familiaris, Gene Ontology annotations

Any process that activates or increases the frequency, rate or extent of the chemical reactions and pathways resulting in the breakdown of lipids.

Identifier: GO:0050996
Synonyms: positive regulation of lipid breakdown; positive regulation of lipid catabolism; positive regulation of lipid degradation; up regulation of lipid catabolic process; up-regulation of lipid catabolic process; upregulation of lipid catabolic process
Parent terms: is a positive regulation of catabolic process; is a positive regulation of lipid metabolic process; is a regulation of lipid catabolic process
Regulates: positively regulates lipid catabolic process
Child terms with annotated genes: positive regulation of triglyceride catabolic process (7); positive regulation of fatty acid beta-oxidation (7); positive regulation of phospholipid catabolic process (3); positive regulation of glucosylceramide catabolic process (1)
Aspect: biological process
Evidence codes: IEA electronic annotation; ISS sequence or structural similarity

Genes annotated directly (2):
- ADRB3 (adrenoceptor beta 3): involved in, ISS
- SCT (secretin): involved in, IEA; ISS

Genes annotated directly: involved in, IEA (4):
- ANGPTL3 (angiopoietin like 3)
- APOA5 (apolipoprotein A5)
- APOA2 (apolipoprotein A2)
- ABHD5 (abhydrolase domain containing 5, lysophosphatidic acid acyltransferase)

Further genes annotated to more specific terms (14):
ABCD1, ABCD2, APOA4, APOC2, DAGLB, ENPP7, IRS1, IRS2, MTLN, PLIN5, PNPLA2, PRKACA, PRKCD, TWIST1
